PCARE (Homo sapiens): relations recorded in curated interaction databases

PCARE interacts with ARPC3 (IntAct/BioGRID) [PMID 27173435]; DCAF7 (IntAct/BioGRID) [PMID 27173435]; PITRM1 (IntAct/BioGRID) [PMID 27173435]; RNF123 (BioGRID) [PMID 29676528]; UFM1 (IntAct/BioGRID) [PMID 27173435]; USP7 (BioGRID) [PMID 36243803]; VASP (IntAct/BioGRID) [PMID 27173435].